Organism: Mus musculus
Source: DoRothEA, low-confidence levels D and E
Confidence scale: A (highest, curated) to E (lowest, predicted from motifs or co-expression)

Confidence E, positive mode of regulation (142):
5730455P16Rik, Aasdh, Abhd10, Akap3, Arv1, Asf1a, Atf7ip, Bbs10, Bkgd, Brox, C2cd5, Carf, Casp8ap2, Cbr4, Cep192, Cetn3, Crot, Cxxc4, Dbt, Dema1, Dhfr, Dis3l, Dpy19l4, Dus4l, Dusp19,
Efcab11, Efcab7, Ehhadh, Eri2, Erlin2, Ermard, Ermardl2, Etfbkmt, Fam47e, Gopc, Haus3, Hdhd2, Hfe, Ift70a1, Ift70a2, Ift70b, Igf1r, Impact, Ipp, Irak1bp1, Isca2, Kbtbd6, Kbtbd7, Kdm4a, Krcc1,
Krit1, L2hgdh, Lancl1, Lhx4, Lias, Lyrm7, Map10, Mapkapk2, Mblac2, Mettl15, Mppe1, Mrps14, Msh2, Mtnap1, Mtres1, Napepld, Nicn1, Ntpcr, Nubpl, Nudt12, Nudt13, Nudt6, Nvl, Orc4, Osgepl1,
Pcbd2, Pex12, Pigv, Pla2g12a, Primpol, Ptcd2, Pter, Ptgr3, Pxmp4, Rmi1, Rnf170, Rnf180, Rpap2, Rsph3a, Rsph3b, Sall2, Scrn3, Senp8, Setdb2, Sirt5, Skida1, Slc12a6, Slc24a1, Slc35e3, Slx4ip,
Smarca2, Smc2, Spg11, Synj2bp, Tceanc2, Tfcp2, Thnsl1, Tmem144, Tmem232, Tnrc6b, Togaram1, Triqk, Trmt1l, Usf3, Usp51, Vps50, Vps52, Wdr31, Wdr5b, Yipf4, Zbtb14, Zfp14, Zfp30, Zfp420, Zfp457,
Zfp59, Zfp595, Zfp60, Zfp606, Zfp607a, Zfp607b, Zfp62, Zfp623, Zfp626, Zfp738, Zfp78, Zfp850, Zfp953, Zfp974, Zmym1, Zmym4, Zmynd12

Transcription factor: Zfp429 (zinc finger protein 429)
